Organism: Homo sapiens
Source: ChEA3 tissue library, upper GI
Content: genes co-expressed with the factor in samples of this tissue

Co-expressed genes (300):
ATAD2B, FAM120B, PBX1, FAR1, ACOX3, OGT, PLCH1, TNFRSF25, POSTN, RP3-342P20.2, SETD2, MECOM, WAC, RABGAP1, KMT2C, GFPT1, ABCC5, KRT8P51, HNRNPH1, CPSF6, RP11-757C15.4, PCM1, FAN1, VWDE, RP11-404O13.4,
PTPRK, ZNF841, MSX2, CFAP144P1, CD46, DDX17, MVB12A, RPS20P24, MCC, PPIAL4A, RP11-420H19.3, CNTN6, ECPAS, NOL8, RP3-347M6.1, PPP1R9A, POTEB3, NRIP3, SYNE2, AC012671.2, FAM153A, WSB1, TRIM33, PDS5A, SOCS6,
WDR11, RP11-477G18.1, SLC25A39P1, ALMS1, RPUSD2, ZSCAN18, NDUFB4P1, TASOR2, RPA4, PGGT1B, CRYBB3, DIP2B, PPFIBP1, SF3B1, HELZ, GCM2, TAS2R20, RP11-417L14.1, PCDHGB9P, CPHL1P, NXT1P1, COL3A1, RP11-306I1.1, RPL9P31, EEF1A1P36,
C19orf25, IFNK, MYL12BP2, DDO, CTD-3066C23.1, ZNF559-ZNF177, SOST, RP11-453N18.1, VPS13B, RP11-241F15.10, YWHAZP6, AP000275.65, CTB-159G17.4, ENPP7P10, FAM133CP, JMJD1C, SPG11, FNDC3A, PHF12, TAS2R31, AP004289.2, ZNF618, LRBA, AC109631.1, GATAD2B,
PIEZO2, TAS2R3, NBEAL1, ARHGAP30, FGFR3, RP1-37M3.8, CERT1, ZBED6, ZXDC, NAB1, KIAA0319L, CCDC50, DNAJC10, CHD1, LAMB1, PIK3C2G, DST, ADAMTS3, CTB-78O21.1, FUT9, NSD1, RP11-474L11.5, AP000866.1, AC010677.5, FTH1P3,
PLCG2, TAS2R19, FCRL1, NANOGP5, GAS1, NUP58, BTG3P1, RP11-1042B17.2, CTNNB1, MYO19, PRSS54, HNF1A, ADGRL2, LRIG1, ABCE1, ELF2, AEBP2, RPP40, KDM4B, FBXO5, RP11-673D15.9, ARID2, RP11-345I18.4, XPNPEP1, RPS10P20,
GPC4, RP4-597J3.1, SYCP2, KRTAP5-4, EMSY, SPMIP4, C16orf86, RP11-311B14.1, DOP1A, FNDC3B, LRRC37A7P, RPS4XP23, IVNS1ABP, AC073850.6, CPD, KRR1, CHCHD4P5, AC006994.1, SNRPGP18, RP11-631M6.3, BLTP1, AP000769.1, RPL18AP3, SPAG9, SLC4A4,
RP11-677M14.6, ATF2, TMEM161A, GS1-165B14.2, AC096921.2, SYK, IL17RD, FGF1, TMTC2, DHRS2, EXOC7, OSTCP8, AC003989.4, CCSER1, IL17B, MON2, HDAC6, TECPR2, MTND4P20, NCK1, IGHVII-44-3, FOS, RP11-225N10.3, RALGAPA1, HID1,
TMED8, CHML, IBTK, RADIL, CYCS, UBE2E1, WHAMMP2, LRRC14, RP11-156G14.6, FMO5, RP11-566K19.12, YBEY, PGBD1, USP34, RP11-613F7.1, RELN, CTD-2566J3.2, ABCD3, RTKN, NKTR, RP11-575G13.2, RP11-648L3.1, SH3YL1, RP11-521A24.1, RP11-161H23.8,
DENND4A, RYK, CTNND1, BMP2KL, RIMBP3C, CACNA2D3, BCORL1, XBP1, RP11-351O1.4, ERBB2, ANKAR, FREM2, PSMD10P1, RP11-712B9.6, MYO5C, RBBP5, CCDC200, RP11-112N19.2, CYP11A1, MOG, H2BC19P, DDX31, SOS1, TARBP1, PPP1R8,
C14orf93, DMTF1, RP3-455J7.3, H4C4, PHF21A, MACF1, HINFP, GPR52, RABEP1, COL24A1, C11orf98, WNK4, ZKSCAN8, BPTF, PTCH2, TTC33, ARHGEF28, NDST3, DNAJC25-GNG10, CLDN18, THUMPD3, PDGFC, SEC24A, SLC22A25, TAS2R43,
NPEPPS, B4GALNT2, CHKB, PRKCI, GFM1, ILDR1, ATP6V1C1, PPEF2, FAM238B, DYNAP, BTAF1, ERLIN2, MIOX, ARL15, TMEM131, ZNF449, NUDT16, PAMR1, SPTBN1, ATP6AP1, CHST3, ZNF682, RABGAP1L, TAS2R15P, SMYD3

Transcription factor: ZNF207 (zinc finger protein 207)
